endoplasmic reticulum polarization
Saccharomyces cerevisiae S288C, Gene Ontology annotations

The endoplasmic reticulum organization process that results in the structure of the endoplasmic reticulum being oriented in the cell. Endoplasmic reticulum polarization serves as a mechanism to compartmentalize cellular activities and to establish cell polarity.

Identifier: GO:0061163
Synonyms: ER polarization
Parent terms: is a endoplasmic reticulum organization
Aspect: biological process
Evidence codes: IDA direct assay

Genes annotated directly (3):
- SCS2 (phosphatidylinositol-binding protein SCS2): involved in, IDA PMID:25083872
- EPO1 (Epo1p): involved in, IDA PMID:25083872
- SHS1 (septin SHS1): involved in, IDA PMID:25083872
